Organism: Rattus norvegicus
Source: miRDB v6.0
Method: targets predicted by MirTarget, scored from 50 to 100; a score above 80 is most likely real

Predicted targets, score 80 to 90 (17):
- Tacr1 (tachykinin receptor 1)
- Flad1 (flavin adenine dinucleotide synthetase 1)
- Tmem33 (transmembrane protein 33)
- C9h6orf141 (similar to human chromosome 6 open reading frame 141)
- Pard6b (par-6 family cell polarity regulator beta)
- Sult4a1 (sulfotransferase family 4A, member 1)
- Slc66a3 (solute carrier family 66 member 3)
- Rnf111 (ring finger protein 111)
- Zdhhc15 (zDHHC palmitoyltransferase 15)
- Slc5a6 (solute carrier family 5 member 6)
- Col1a2 (collagen type I alpha 2 chain)
- Sdc3 (syndecan 3)
- Mff (mitochondrial fission factor)
- Helz2 (helicase with zinc finger 2)
- Traf7 (TNF receptor associated factor 7)
- Rhob (ras homolog family member B)
- Pltp (phospholipid transfer protein)

Predicted targets, score 90 to 100 (9):
Bod1, Cpne4, Icam1, Itgb3bp, Kbtbd8, Nudt4, Oxtr, P2ry6, Smim13

microRNA: rno-miR-758-5p
